Organism: Drosophila melanogaster
Source: Alliance of Genome Resources disease annotations
Evidence codes: IEA electronic annotation

Associated genes (2):
- aru (arouser): implicated via orthology, IEA based on EPS8 (Hsa)
- CG8907 (uncharacterized protein): implicated via orthology, IEA based on EPS8 (Hsa)

Disease: autosomal recessive nonsyndromic deafness 102
An autosomal recessive nonsyndromic deafness that has material basis in mutation in the EPS8 gene on chromosome 12p12.
Identifier: DOID:0110463
Synonyms: autosomal recessive deafness 102; AUTOSOMAL RECESSIVE NONSYNDROMIC HEARING LOSS 102; DFNB102; EPS8-related condition
Parent terms: is a autosomal recessive nonsyndromic deafness
